# Postpartum Amenorrhea

Organism: Homo sapiens
Source: DisGeNET, all sources
Class: Pathologic Function

Score 0.3 or more (6):
- CPB2 (carboxypeptidase B2)
- CYP17A1 (cytochrome P450 family 17 subfamily A member 1)
- CYP19A1 (cytochrome P450 family 19 subfamily A member 1)
- FSHB (follicle stimulating hormone subunit beta)
- POR (cytochrome p450 oxidoreductase)
- PRL (prolactin)

UMLS: C0032796
